Cell type: Stem cell, Intestine
Species: Mus musculus
Database: singleCellBase
Subtypes: Singly profiled stem cell
Papers: Single-cell transcriptomes of the regenerating intestine reveal a revival stem cell
Tissue: Intestine

Markers, PMID 31019301 (4):
Stmn1, Tuba1b, Hells, Rrm2

Markers, PMID 31019301 (4):
Basp1, Clu, Anxa1, Cxadr
